# rRNA metabolic process

Organism: Xenopus laevis
Source: Gene Ontology annotations
Aspect: biological process
Evidence codes: IEA electronic annotation

The chemical reactions and pathways involving rRNA, ribosomal RNA, a structural constituent of ribosomes.

Genes annotated directly (1):
- nat10.L (N-acetyltransferase 10 (GCN5-related) L homeolog): acts upstream of or within, IEA

Further genes annotated to more specific terms (75):
- bop1.L (BOP1 ribosomal biogenesis factor L homeolog)
- bop1.S (BOP1 ribosomal biogenesis factor S homeolog)
- brix1.L (BRX1, biogenesis of ribosomes L homeolog)
- brix1.S (BRX1, biogenesis of ribosomes S homeolog)
- bud23.L (BUD23, rRNA methyltransferase and ribosome maturation factor L homeolog)
- dcaf13.L (DDB1 and CUL4 associated factor 13 L homeolog)
- ddx21.L (DEAD-box helicase 21 L homeolog)
- ddx21.S (DEAD-box helicase 21 S homeolog)
- ddx52.L (DEAD-box helicase 52 L homeolog)
- ddx52.S (DEAD-box helicase 52 S homeolog)
- dimt1.L (DIM1 rRNA methyltransferase and ribosome maturation factor L homeolog)
- dis3.L (DIS3 homolog, exosome endoribonuclease and 3'-5' exoribonuclease L homeolog)
- drosha.L (drosha ribonuclease type III L homeolog)
- emg1.L (EMG1 N1-specific pseudouridine methyltransferase L homeolog)
- emg1.S (EMG1 N1-specific pseudouridine methyltransferase S homeolog)
- eri1.L (exoribonuclease 1 L homeolog)
- esf1.L (ESF1 nucleolar pre-rRNA processing protein homolog L homeolog)
- exosc10.L (exosome component 10 L homeolog)
- fbl.L (fibrillarin L homeolog)
- fbl.S (fibrillarin S homeolog)
- ftsj3.L (FtsJ RNA methyltransferase homolog 3 L homeolog)
- gemin4.L (gem nuclear organelle associated protein 4 L homeolog)
- heatr1.S (HEAT repeat containing 1 S homeolog)
- imp4.S (IMP4, U3 small nucleolar ribonucleoprotein S homeolog)
- las1l.L (LAS1-like, ribosome biogenesis factor L homeolog)
- las1l.S (LAS1-like, ribosome biogenesis factor S homeolog)
- mettl25b.L (methyltransferase like 25B L homeolog)
- mphosph10.L (M-phase phosphoprotein 10 (U3 small nucleolar ribonucleoprotein) L homeolog)
- nol11.L (nucleolar protein 11 L homeolog)
- nol11.S (nucleolar protein 11 S homeolog)
- nsun5.L (NOP2/Sun RNA methyltransferase 5 L homeolog)
- pdcd11.L (programmed cell death 11 L homeolog)
- pes1.L (pescadillo ribosomal biogenesis factor 1 L homeolog)
- pes1.S (pescadillo ribosomal biogenesis factor 1 S homeolog)
- pin4.L (peptidylprolyl cis/trans isomerase, NIMA-interacting 4 L homeolog)
- pop7.L (POP7 homolog, ribonuclease P/MRP subunit L homeolog)
- pop7.S (POP7 homolog, ribonuclease P/MRP subunit S homeolog)
- ppan.L (peter pan homolog L homeolog)
- ppan.S (peter pan homolog S homeolog)
- pwp1.S (PWP1 homolog, endonuclein S homeolog)
- rbfa.S (ribosome binding factor A S homeolog)
- rexo4.L (REX4 homolog, 3'-5' exonuclease L homeolog)
- rexo4.S (REX4 homolog, 3'-5' exonuclease S homeolog)
- rnf10.S (ring finger protein 10 S homeolog)
- rpf1.L (ribosome production factor 1 homolog L homeolog)
- rpf2.S (ribosome production factor 2 homolog S homeolog)
- rpl35.L (ribosomal protein L35 L homeolog)
- rpl35.S (ribosomal protein L35 S homeolog)
- rrp15.L (ribosomal RNA processing 15 homolog L homeolog)
- rrp15.S (ribosomal RNA processing 15 homolog S homeolog)
- rrp1b.L (ribosomal RNA processing 1B L homeolog)
- rrp1b.S (ribosomal RNA processing 1B S homeolog)
- rrp8.L (ribosomal RNA processing 8 L homeolog)
- rrp8.S (ribosomal RNA processing 8 S homeolog)
- sde2.S (SDE2 telomere maintenance homolog (S. pombe) S homeolog)
- slx9.L (SLX9 ribosome biogenesis factor L homeolog)
- tbl3.L (transducin (beta)-like 3 L homeolog)
- tfb1m.L (transcription factor B1, mitochondrial L homeolog)
- tsr3.L (TSR3, 20S rRNA accumulation, homolog (S. cerevisiae) L homeolog)
- utp11.L (UTP11, small subunit processome component L homeolog)
- utp14a.L (UTP14A, small subunit processome component L homeolog)
- utp15.L (UTP15, small subunit processome component L homeolog)
- utp15.S (UTP15, small subunit processome component S homeolog)
- utp18.L (UTP18 small subunit processome component L homeolog)
- utp25.L (UTP25, small subunit processor component L homeolog)
- utp25.S (UTP25, small subunit processor component S homeolog)
- utp4.L (UTP4 small subunit processome component L homeolog)
- utp4.S (UTP4 small subunit processome component S homeolog)
- utp6.L (UTP6 small subunit processome component L homeolog)
- wdr12.S (WD repeat domain 12 S homeolog)
- wdr18.S (WD repeat domain 18 S homeolog)
- wdr36.L (WD repeat domain 36 L homeolog)
- wdr36.S (WD repeat domain 36 S homeolog)
- ybey.L (ybeY metalloendoribonuclease L homeolog)
- zcchc4.S (zinc finger CCHC-type containing 4 S homeolog)

Identifier: GO:0016072
Synonyms: rRNA metabolism
Parent terms: is a RNA metabolic process
Child terms with annotated genes: rRNA processing (75); rRNA catabolic process (2)
